Set: negative regulation of phosphorylation (GO:0042326)
Species: Caenorhabditis elegans
Database: WormEnrichr library GO Biological Process AutoRIF Predicted zscore
Set type: genes predicted for the term from their co-expression with genes already linked to it

Genes (174):
egl-27, mab-20, atf-6, miz-1, epg-7, jip-1, F35A5.8, zfp-1, R04E5.8, fmil-1, fox-1, mbk-2, set-16, C16H3.3, C09E7.4, grk-1, unc-119, lgg-2, ncx-3, ZK829.9, mig-38, unc-26, sur-2, lin-66, let-526,
K10C3.4, B0546.4, lat-1, nhr-20, alr-1, C05D9.7, rbr-2, nrx-1, cdl-1, bed-1, kvs-2, pqn-65, W05H9.2, arrd-4, egrh-1, dpy-27, skr-21, unc-40, ags-3, daf-1, magi-1, rgs-1, F10E7.9, ldb-1, dcap-2,
sdn-1, nfyb-1, F31A3.5, gogo-1, hpk-1, baz-2, nsy-1, tol-1, F46H5.4, efn-4, mec-8, otub-4, hmg-1.2, T23F11.4, dpy-21, gei-4, bug-1, peli-1, ceh-20, C52B9.8, daf-19, hsf-1, W03G11.4, unc-84, pha-4,
sto-4, hmp-1, dpff-1, sop-2, lin-25, rga-6, syd-1, kal-1, R09F10.3, mvb-12, F20C5.6, sup-17, K09F5.6, F57A8.1, hmr-1, pac-1, pbrm-1, nlr-1, epc-1, ing-3, spat-3, F38B7.3, chd-7, pkn-1, pmk-2,
cfz-2, sax-3, unc-73, F14B6.2, xpo-1, Y71A12B.18, swsn-4, inx-3, flcn-1, C29H12.6, elks-1, bet-2, lsy-12, C33A11.2, ptp-3, C34F6.9, ksr-1, tbc-8, nhr-71, ceh-6, ceh-58, dsh-1, F12F6.1, asd-1, snx-27,
cnt-2, vab-3, vab-1, T10B5.4, lin-59, unc-41, chdp-1, cdc-25.2, cam-1, pqn-41, coh-1, htz-1, arr-1, atg-13, ehs-1, sor-1, nra-3, C06A6.2, cls-3, jmjd-2, zag-1, swsn-7, gldi-4, nhl-3, anoh-2,
tam-1, mtm-3, dct-1, T14B4.8, ten-1, eya-1, ZK484.3, mapk-15, lag-1, C05E11.3, B0250.12, let-19, M03C11.1, nhr-4, cbp-1, wnk-1, M02E1.1, cdc-14, lsy-22, ddr-2, rgs-6, noca-1, jnk-1, tres-1
